GO term: host-mediated perturbation of symbiont process
Species: Canis lupus familiaris
Database: Gene Ontology annotations
Description: The process in which an host alters or subverts a process in a symbiont organism. The symbiont is defined as the smaller of the organisms involved in a symbiotic interaction.
Identifier: GO:0051851
Synonyms: modulation by host of symbiont process
Parent terms: is a modulation of process of another organism
Child terms with annotated genes: host-mediated perturbation of viral process (39); host-mediated suppression of symbiont invasion (19); host-mediated modulation of intestinal microbiota composition (6)
Aspect: biological process
Evidence codes: IEA electronic annotation

Genes annotated directly (1):
- ST6GALNAC1 (ST6 N-acetylgalactosaminide alpha-2,6-sialyltransferase 1): involved in, IEA

Further genes annotated to more specific terms (63):
SP1 PRKN LOC119864110 CCL8 A0A8I3NJ60 TRIM25 LEF1 RRP1B ZNF639 LOC483396 SMARCB1 TMEM41B NAPEPLD PTX3 CHD1 PPP1R15A LRRC15 TMEFF1 PC A0A8I3SC01 CCNT1 CARD9 FBXL2 TBC1D20 A0A8I3QW15
TRIM59 ZBED1 A0A8I3PU14 TAF11 RAB29 TRIM10 APOE TRIM11 FASN LOC119864113 A0A8I3S711 ZDHHC9 CCNK INPP5K HDAC1 HMOX1 A0A8I3S6W3 NLRP6 PI4KA TFAP4 LOC119864112 EP300 RAB5A LOC606890 CCL3
POU2F3 PIK3C2G CSF1R LTF CX3CR1 CDK9 JUN LOC119864114 ZDHHC20 LRRC19 LOC475935 HMOX2 STOM
